# egg activation

Organism: Bos taurus
Source: Gene Ontology annotations
Aspect: biological process
Evidence codes: IDA direct assay; IEA electronic annotation; ISS sequence or structural similarity

The process in which the egg becomes metabolically active, initiates protein and DNA synthesis and undergoes structural changes to its cortex and/or cytoplasm.

Genes annotated directly (2):
- WBP2NL (WBP2 N-terminal like): involved in, IDA PMID:17289678
- PLCZ1 (phospholipase C zeta 1): involved in, IEA; ISS

Further genes annotated to more specific terms (5):
ASTL, NLRP5, PLAT, ZP2, ZP4

Identifier: GO:0007343
Parent terms: is a cell activation; part of single fertilization
Child terms with annotated genes: prevention of polyspermy (5); positive regulation of cytosolic calcium ion concentration involved in egg activation (1)
